negative regulation of insulin receptor signaling pathway
Homo sapiens, Harmonizome dataset GO Biological Process Annotations

Any process that stops, prevents, or reduces the frequency, rate or extent of insulin receptor signaling. (Gene Ontology, GO_0046627)

Link: http://amigo.geneontology.org/amigo/term/GO:0046627
Set type: biological process
Association: gene-biological process associations from curated gene annotations
Measurement: association by literature curation

Genes (29):
SOCS1, INPP5K, PID1, LMBRD1, PRKCA, ENPP1, SOCS2, GSK3A, PRKCZ, PTPN1, KANK1, RPS6KB1, IL1B, TSC1, IRS1, NCOA5, PRKCB, GPR21, PRKCD, TSC2, PRKCQ, CISH, SOCS3, PTPRE, PTPN2,
AHSG, RELA, GRB10, ANKRD26
